aerobic respiration
Bos taurus, Gene Ontology annotations

The enzymatic release of energy from inorganic and organic compounds (especially carbohydrates and fats) which requires oxygen as the terminal electron acceptor.

Identifier: GO:0009060
Parent terms: is a cellular respiration
Child terms with annotated genes: pyruvate decarboxylation to acetyl-CoA (6); glycolytic process (31); tricarboxylic acid cycle (25); oxidative phosphorylation (98); aerobic electron transport chain (73)
Aspect: biological process
Evidence codes: IBA biological aspect of ancestor; IEA electronic annotation; ISS sequence or structural similarity

Genes annotated directly (7):
- MTFR1L (mitochondrial fission regulator 1 like): involved in, IEA; IBA
- COX1 (cytochrome c oxidase subunit I): involved in, IEA; IBA
- MT-CO1: involved in, IEA; IBA
- BLOC1S1 (biogenesis of lysosomal organelles complex 1 subunit 1): involved in, ISS
- MTFR2 (mitochondrial fission regulator 2): involved in, IBA; IEA
- MDH2 (malate dehydrogenase 2): involved in, ISS; IEA
- ATP5F1D (ATP synthase F1 subunit delta): involved in, ISS; IEA

Genes annotated directly: involved in, IEA (4):
DLAT, MTFR1, PDHX, SIRT3

Genes annotated directly: involved in, IBA (5):
ND1, ND4, SDHB, MT-ND1, NDUFS7

Further genes annotated to more specific terms (144):
- MT-ND5
- LOC132344161 (cytochrome c oxidase subunit 6C-like)
- UQCRH (ubiquinol-cytochrome c reductase hinge protein)
- NDUFB6 (NADH:ubiquinone oxidoreductase subunit B6)
- E1B959
- UQCRB (ubiquinol-cytochrome c reductase binding protein)
- COX6B2 (cytochrome c oxidase subunit 6B2)
- ATP5F1A (ATP synthase F1 subunit alpha)
- UQCRFS1 (ubiquinol-cytochrome c reductase, Rieske iron-sulfur polypeptide 1)
- NDUFV1 (NADH:ubiquinone oxidoreductase core subunit V1)
- IDH1 (isocitrate dehydrogenase (NADP(+)) 1)
- ATP5F1B (ATP synthase F1 subunit beta)
- ADPGK (ADP dependent glucokinase)
- COX7B2 (cytochrome c oxidase subunit 7B2)
- ALDOC (aldolase, fructose-bisphosphate C)
- LOC132345191 (ATP synthase subunit e, mitochondrial-like)
- UQCR10 (ubiquinol-cytochrome c reductase, complex III subunit X)
- LOC132343845 (cytochrome c oxidase subunit 7A2, mitochondrial-like)
- ATP5MG (ATP synthase membrane subunit g)
- COX6C (cytochrome c oxidase subunit 6C)
- COX8A (cytochrome c oxidase subunit 8A)
- COX6A1 (cytochrome c oxidase subunit 6A1)
- NDUFV3 (NADH:ubiquinone oxidoreductase subunit V3)
- LOC101903567 (cytochrome c oxidase subunit 7C, mitochondrial)
- A0A3Q1M1C3
- MT-CO3
- A0A3Q1M132
- LOC112447087 (bisphosphoglycerate mutase)
- PKM (pyruvate kinase M1/2)
- ATP5F1C (ATP synthase F1 subunit gamma)
- ATP5PD (ATP synthase peripheral stalk subunit d)
- COX7B (cytochrome c oxidase subunit 7B)
- PDHA1 (pyruvate dehydrogenase E1 subunit alpha 1)
- NDUFV2 (NADH:ubiquinone oxidoreductase core subunit V2)
- ATP5MF (ATP synthase membrane subunit f)
- COX8B (cytochrome c oxidase subunit 8B)
- NDUFS6 (NADH:ubiquinone oxidoreductase subunit S6)
- CYCS (cytochrome c, somatic)
- A0A3Q1MZQ1
- PFKP (phosphofructokinase, platelet)
- NDUFS8 (NADH:ubiquinone oxidoreductase core subunit S8)
- ENO4 (enolase 4)
- A0A3Q1LKB8
- UQCC3 (ubiquinol-cytochrome c reductase complex assembly factor 3)
- COX5B (cytochrome c oxidase subunit 5B)
- LOC132346172 (cytochrome c oxidase subunit 7A2, mitochondrial-like)
- OGDH (oxoglutarate dehydrogenase)
- ATP5PO (ATP synthase peripheral stalk subunit OSCP)
- GAPDHS (glyceraldehyde-3-phosphate dehydrogenase, spermatogenic)
- ACO2 (aconitase 2)
- C2H2orf69 (chromosome 2 C2orf69 homolog)
- SUCLG1 (succinate-CoA ligase GDP/ADP-forming subunit alpha)
- NDUFS1 (NADH:ubiquinone oxidoreductase core subunit S1)
- ENO2 (enolase 2)
- PGK1 (phosphoglycerate kinase 1)
- PFKM (phosphofructokinase, muscle)
- ND3 (NADH dehydrogenase subunit 3)
- NDUFB3 (NADH:ubiquinone oxidoreductase subunit B3)
- NDUFAB1 (NADH:ubiquinone oxidoreductase subunit AB1)
- A0ABI0NMX6
- PGAM1 (phosphoglycerate mutase 1)
- UCP2 (uncoupling protein 2)
- ENO3 (enolase 3)
- COX7A2 (cytochrome c oxidase subunit 7A2)
- IDH3G (isocitrate dehydrogenase (NAD(+)) 3 non-catalytic subunit gamma)
- SDHD (succinate dehydrogenase complex subunit D)
- SDHAF2 (succinate dehydrogenase complex assembly factor 2)
- A0A3Q1LGX7
- COX7A2L (cytochrome c oxidase subunit 7A2 like)
- CS (citrate synthase)
- PFKFB2 (6-phosphofructo-2-kinase/fructose-2,6-biphosphatase 2)
- HK2 (hexokinase 2)
- COX7A1 (cytochrome c oxidase subunit 7A1)
- CYTB (cytochrome b)
- ND2 (NADH dehydrogenase subunit 2)
- PGAM2 (phosphoglycerate mutase 2)
- UQCR11 (ubiquinol-cytochrome c reductase, complex III subunit XI)
- KGD4 (alpha-ketoglutarate dehydrogenase subunit 4)
- PDHA2 (pyruvate dehydrogenase E1 subunit alpha 2)
- ND4L (NADH dehydrogenase subunit 4L)
- NDUFB9 (NADH:ubiquinone oxidoreductase subunit B9)
- PDHB (pyruvate dehydrogenase E1 subunit beta)
- COX7C (cytochrome c oxidase subunit 7C)
- PFKL (phosphofructokinase, liver type)
- NDUFA8 (NADH:ubiquinone oxidoreductase subunit A8)
- ATP8 (ATP synthase F0 subunit 8)
- GPI (glucose-6-phosphate isomerase)
- LOC783202 (cytochrome c oxidase subunit 8A, mitochondrial)
- LOC132345003 (ATP synthase subunit epsilon, mitochondrial-like)
- MDH1 (malate dehydrogenase 1)
- COX5A (cytochrome c oxidase subunit 5A)
- A0A3Q1MQG7
- PGK2 (phosphoglycerate kinase 2)
- HKDC1 (hexokinase domain containing 1)
- NDUFC2 (NADH:ubiquinone oxidoreductase subunit C2)
- CYC1 (cytochrome c1)
- IDH3B (isocitrate dehydrogenase (NAD(+)) 3 non-catalytic subunit beta)
- GCK (glucokinase)
- HK1 (hexokinase 1)
- NDUFS3 (NADH:ubiquinone oxidoreductase core subunit S3)
- BPGM (bisphosphoglycerate mutase)
- LOC101906743 (cytochrome c oxidase subunit 7C, mitochondrial)
- COX4I1 (cytochrome c oxidase subunit 4I1)
- SUCLG2 (succinate-CoA ligase GDP-forming subunit beta)
- CYCT (cytochrome c, testis)
- NDUFA7 (NADH:ubiquinone oxidoreductase subunit A7)
- ATP5ME (ATP synthase membrane subunit e)
- FH (fumarate hydratase)
- SDHA (succinate dehydrogenase complex flavoprotein subunit A)
- UQCRQ (ubiquinol-cytochrome c reductase complex III subunit VII)
- COX2 (cytochrome c oxidase subunit II)
- NDUFB8 (NADH:ubiquinone oxidoreductase subunit B8)
- ENO1 (enolase 1)
- NDUFA11 (NADH:ubiquinone oxidoreductase subunit A11)
- NDUFB2 (NADH:ubiquinone oxidoreductase subunit B2)
- MDH1B (malate dehydrogenase 1B)
- COX4I2 (cytochrome c oxidase subunit 4I2)
- HK3 (hexokinase 3)
- A0A3Q1M728
- NDUFS2 (NADH:ubiquinone oxidoreductase core subunit S2)
- COX6B1 (cytochrome c oxidase subunit 6B1)
- ND6 (NADH dehydrogenase subunit 6)
- COX6A2 (cytochrome c oxidase subunit 6A2)
- ALDOB (aldolase, fructose-bisphosphate B)
- SUCLA2 (succinate-CoA ligase ADP-forming subunit beta)
- IDH3A (isocitrate dehydrogenase (NAD(+)) 3 catalytic subunit alpha)
- IDH2 (isocitrate dehydrogenase (NADP(+)) 2)
- ALDOA (aldolase, fructose-bisphosphate A)
- ND5 (NADH dehydrogenase subunit 5)
- ATP5F1E (ATP synthase F1 subunit epsilon)
- LOC132343201 (ATP synthase subunit f, mitochondrial)
- DLD (dihydrolipoamide dehydrogenase)
- ATP6 (ATP synthase F0 subunit 6)
- LOC132343906 (cytochrome c oxidase subunit 7A2, mitochondrial-like)
- COX3 (cytochrome c oxidase subunit III)
- A0AAA9SEY3
- A0A3Q1M7G3
- GAPDH (glyceraldehyde-3-phosphate dehydrogenase)
- SDHC (succinate dehydrogenase complex subunit C)
- NDUFA10 (NADH:ubiquinone oxidoreductase subunit A10)
- DLST (dihydrolipoamide S-succinyltransferase)
- PKLR (pyruvate kinase L/R)
- TPI1 (triosephosphate isomerase 1)
- A0ABI0NMN6
